Set: PMC6902583 F6
Species: Homo sapiens
Database: Enrichr library PFOCR Pathways 2023
Study: PMC6902583
Set type: genes read from a pathway figure of a published paper
Resource: https://pfocr.wikipathways.org/

Genes (40):
ADORA1, ADRA1B, ADRA1D, ADRA2A, ADRA2C, ADRB1, ADRB2, ADRB3, AGT, ANGPT2, AVP, CACNA1D, CALR, CHRM1, CHRM2, CHRM3, CHRM4, CHRM5, CYBB, GDA, GJA1, KCNA1, KCNH2, KCNQ1, NACA2,
NOX4, NPPA, OPRM1, PLN, PROC, RAC1, REN, REN1, RGS4, RHOA, SEMA3A, SP4, TRIM21, UTS2, ZDHHC16
